GO term: negative regulation of protein sumoylation
Species: Macaca mulatta
Database: Gene Ontology annotations
Description: Any process that stops, prevents, or reduces the frequency, rate or extent of the addition of SUMO groups to a protein.
Identifier: GO:0033234
Synonyms: negative regulation of sumoylation
Parent terms: is a regulation of protein sumoylation; is a negative regulation of protein modification by small protein conjugation or removal
Regulates: negatively regulates protein sumoylation
Aspect: biological process
Evidence codes: IBA biological aspect of ancestor; IEA electronic annotation

Genes annotated directly (1):
- FSCB (fibrous sheath CABYR binding protein): involved in, IBA; IEA

Genes annotated directly: involved in, IEA (5):
CAPN3 CTNNB1 GNL3L PARK7 RELA
